hypotrichosis
Mus musculus, Alliance of Genome Resources disease annotations

A hair disease that is characterized by sparse hair on the scalp resulting from abnormal hair follicle development and has material basis in mutations in proteins involved in hair growth, division or proliferation of cells within hair follicles.

Identifier: DOID:4535
Synonyms: Hypotrichoses
Parent terms: is a hair disease
Child terms with annotated genes: autosomal recessive congenital ichthyosis 11 (1); hypotrichosis 15 (1); diphthamide deficiency syndrome (3); hypotrichosis 14 (1); Nicolaides-Baraitser syndrome (2); hypotrichosis 1 (2); hypotrichosis 2 (1); hypotrichosis 3 (1); hypotrichosis 4 (1); hypotrichosis 5 (1); hypotrichosis 6 (1); hypotrichosis 7 (1); hypotrichosis 8 (1); hypotrichosis 11 (1); hypotrichosis 12 (1); hypotrichosis 13 (1); congenital hypotrichosis with juvenile macular dystrophy (1); hypotrichosis-lymphedema-telangiectasia syndrome (1); autosomal recessive woolly hair 3 (1); Schopf-Schulz-Passarge syndrome (1); hypohidrotic ectodermal dysplasia (9); alopecia (71)
Evidence codes: IEA electronic annotation

Associated genes (4):
- Poc1a (POC1 centriolar protein A): implicated via orthology, IEA based on POC1A (Hsa)
- Adam17 (a disintegrin and metallopeptidase domain 17): implicated via orthology, IEA based on ADAM17 (Hsa)
- Dsc3 (desmocollin 3): implicated via orthology, IEA based on DSC3 (Hsa)
- Dsg4 (desmoglein 4): implicated via orthology, IEA based on DSG4 (Hsa), Dsg4 (Rno)

Further genes annotated to more specific terms (95):
Ahsg Alx4 Antxr1 Apcdd1 Ar BC016579 Bdnf Cchcr1 Cdh3 Cdsn Cldn1 Cst6 Ctla4 Dcaf17 Dnmt1 Dph1 Dph2 Dph5 Eda Edar Edaradd Ednra Ehmt2 Eps8l3 Esr2
Far2 Foxn1 Gja1 H2-Aa H2-Ab1 H2-D1 H2-K1 H2-L H2-M10.1 H2-M10.2 H2-M10.4 H2-M2 H2-M3 H2-Q1 H2-Q10 H2-Q2 H2-Q4 H2-Q6 H2-Q7 H2-Q8 H2-T23 Hdac1 Hdac2 Hdac7 Hr
Htra1 Igf1 Ikbkg Il18 Il1rn Il2 Il4 Kdf1 Kdm1a Kdm4a Kdm4b Kdm4c Kdm5a Krt14 Krt25 Krt71 Krt74 Lef1 Liph Lpar6 Lss Mbtps2 Mx1 Mx2 Nfkbia
Notch4 Odc1 Ppp1cb Prss8 Ptpn22 Rbm28 Rpl21 Shoc2 Smarca2 Smarca4 Snrpe Sox18 Srebf1 St14 Tpmt Traf6 Trpv3 Vdr Wnt10a Zpr1
